GO term: glutathione binding
Species: Caenorhabditis elegans
Database: Gene Ontology annotations
Description: Binding to glutathione; a tripeptide composed of the three amino acids cysteine, glutamic acid and glycine.
Identifier: GO:0043295
Parent terms: is a anion binding; is a modified amino acid binding; is a oligopeptide binding; is a sulfur compound binding
Aspect: molecular function
Evidence codes: IEA electronic annotation; ISS sequence or structural similarity

Genes annotated directly (2):
- cblc-1 (MMACHC-like protein): enables, ISS
- gss-1 (Glutathione synthetase): enables, IEA
